HLA-DRB5 (Homo sapiens): relations recorded in curated interaction databases

HLA-DRB5 interacts with ABHD12 (BioGRID) [PMID 33961781]; ANXA11 (BioGRID) [PMID 20458337]; ATP1A3 (BioGRID) [PMID 33961781]; ATP1B1 (BioGRID) [PMID 20458337]; C17orf75 (BioGRID) [PMID 33961781]; CHEK1 (IntAct/BioGRID) [PMID 26186194, 28514442, 33961781]; CTAG1A (HPRD) [PMID 11782380]; CTAG1B (HPRD) [PMID 11782380]; DGCR2 (BioGRID) [PMID 33961781]; DUSP13A (BioGRID) [PMID 27432908]; DUSP13B (BioGRID) [PMID 27432908]; EMC2 (BioGRID) [PMID 33961781]; EPS15L1 (BioGRID) [PMID 33961781]; FXR1 (IntAct/BioGRID) [PMID 21653829]; HLA-A (BioGRID) [PMID 26186194]; HLA-C (BioGRID) [PMID 33961781]; HLA-DQA1 (BioGRID) [PMID 33961781]; HLA-DRA (BIND/IntAct/BioGRID/HPRD) [PMID 11080454, 11163233, 12244309, 16079912, 26186194, 28514442 and 1 more]; HLA-DRB1 (IntAct/BioGRID) [PMID 26186194, 28514442, 33961781]; HSP90AA1 (BioGRID) [PMID 20458337]; HSP90AB1 (BioGRID) [PMID 20458337]; HSPA5 (IntAct/BioGRID) [PMID 28514442]; HSPA8 (BioGRID) [PMID 20458337]; MBP (BIND) [PMID 11080454, 11163233, 16079912]; MMGT1 (BioGRID) [PMID 33961781].
HLA-DRB5 interacts with MS4A1 (BioGRID) [PMID 20458337]; PKM (BioGRID) [PMID 20458337]; POM121C (BioGRID) [PMID 33961781]; STAG2 (BioGRID) [PMID 33961781]; STAT1 (BioGRID) [PMID 26186194]; TRAC (BIND) [PMID 16079912]; TRBC1 (BIND) [PMID 16079912]; TUBA1A (BioGRID) [PMID 33961781]; UBR3 (IntAct/BioGRID) [PMID 28514442, 33961781]; YWHAE (BioGRID) [PMID 20458337].